# Elevated expression in Myocytes (cell type group) (part 1 of 2)

Organism: Homo sapiens
Source: Human Protein Atlas

Genes (1252):
- AAMDC: (cell type enhanced, 395.5 nCPM)
- ABCA5: (cell type enhanced, 917.9 nCPM)
- ABCB9: (cell type enhanced, 274.3 nCPM)
- ABCC11: (cell type enhanced, 554.5 nCPM)
- ABCC5: (cell type enhanced, 606.2 nCPM)
- ABCC9: (cell type enhanced, 482.0 nCPM)
- ABHD14A: (cell type enriched, 579.2 nCPM)
- ABHD14B: (cell type enhanced, 47.3 nCPM)
- ABHD8: (group enriched, 254.7 nCPM)
- ABI3BP: (cell type enhanced, 371.6 nCPM)
- ABLIM1: (cell type enhanced, 2310.0 nCPM)
- ABLIM2: (cell type enhanced, 668.2 nCPM)
- ABRA (actin binding Rho activating protein): (group enriched, 121.8 nCPM)
- AC007325.2: (cell type enhanced, 13.1 nCPM)
- ACADVL: (cell type enhanced, 798.8 nCPM)
- ACKR4: (cell type enhanced, 85.4 nCPM)
- ACOT11: (cell type enhanced, 491.3 nCPM)
- ACOT6: (cell type enhanced, 28.0 nCPM)
- ACSBG1: (cell type enhanced, 118.5 nCPM)
- ACSS2: (cell type enhanced, 521.6 nCPM)
- ACTA1: (cell type enhanced, 1143.9 nCPM)
- ACTC1: (group enriched, 412.2 nCPM)
- ACTMAP: (cell type enhanced, 80.4 nCPM)
- ACTN2: (group enriched, 2582.4 nCPM)
- ACTN3: (group enriched, 46.3 nCPM)
- ACYP2: (cell type enhanced, 1235.5 nCPM)
- ADA: (cell type enhanced, 439.1 nCPM)
- ADAM23: (cell type enhanced, 167.4 nCPM)
- ADAMTS7: (cell type enhanced, 73.9 nCPM)
- ADAMTSL5: (cell type enhanced, 41.0 nCPM)
- ADCY2: (cell type enhanced, 1905.9 nCPM)
- ADCY5: (cell type enhanced, 313.3 nCPM)
- ADCY9: (cell type enhanced, 588.6 nCPM)
- ADGRD1: (cell type enhanced, 196.1 nCPM)
- ADGRF3: (cell type enhanced, 106.8 nCPM)
- ADPRHL1 (ADP-ribosylhydrolase like 1): (group enriched, 186.5 nCPM)
- ADRA1A: (cell type enhanced, 204.8 nCPM)
- AGBL1: (cell type enhanced, 2287.5 nCPM)
- AGBL3: (cell type enhanced, 276.5 nCPM)
- AGL: (cell type enhanced, 1199.3 nCPM)
- AKAP5: (cell type enhanced, 28.2 nCPM)
- AKAP6 (A-kinase anchoring protein 6): (cell type enhanced, 1494.9 nCPM)
- AL161785.2: (cell type enhanced, 21.1 nCPM)
- ALG1L2: (cell type enhanced, 19.1 nCPM)
- ALPK2: (group enriched, 373.6 nCPM)
- ALPK3: (cell type enhanced, 774.4 nCPM)
- ALX3: (cell type enhanced, 10.4 nCPM)
- AMMECR1: (group enriched, 1501.6 nCPM)
- AMOTL1: (cell type enhanced, 391.0 nCPM)
- AMPD1: (cell type enriched, 908.2 nCPM)
- AMZ1: (cell type enhanced, 136.4 nCPM)
- ANAPC1: (cell type enhanced, 152.8 nCPM)
- ANGPT2 (angiopoietin 2): (cell type enhanced, 198.1 nCPM)
- ANK1: (cell type enhanced, 311.2 nCPM)
- ANKRD16: (cell type enhanced, 59.9 nCPM)
- ANKRD2: (group enriched, 248.4 nCPM)
- ANKRD23: (group enriched, 472.9 nCPM)
- ANKRD34A: (cell type enhanced, 6.8 nCPM)
- ANKUB1: (cell type enhanced, 702.9 nCPM)
- ANO5: (cell type enriched, 1192.1 nCPM)
- AP4S1: (cell type enhanced, 448.9 nCPM)
- APOBEC2: (group enriched, 121.6 nCPM)
- AQP7 (aquaporin 7): (cell type enhanced, 449.9 nCPM)
- ARGFX: (cell type enriched, 49.3 nCPM)
- ARHGEF33: (cell type enhanced, 37.4 nCPM)
- ARHGEF39: (group enriched, 125.2 nCPM)
- ARL10: (group enriched, 142.8 nCPM)
- ARL14EPL: (cell type enhanced, 4.4 nCPM)
- ARMC5: (cell type enhanced, 45.6 nCPM)
- ARMCX5-GPRASP2: (cell type enhanced, 9.2 nCPM)
- ARMH4: (cell type enhanced, 485.0 nCPM)
- ARPIN-AP3S2: (cell type enhanced, 1.7 nCPM)
- ARPP21: (cell type enhanced, 1018.6 nCPM)
- ART1: (group enriched, 90.4 nCPM)
- ART3 (ADP-ribosyltransferase 3 (inactive)): (group enriched, 527.5 nCPM)
- ASB10: (cell type enriched, 131.8 nCPM)
- ASB11: (cell type enhanced, 91.8 nCPM)
- ASB14: (cell type enhanced, 213.4 nCPM)
- ASB15 (ankyrin repeat and SOCS box containing 15): (cell type enriched, 440.0 nCPM)
- ASB16: (cell type enhanced, 61.7 nCPM)
- ASB18: (cell type enriched, 277.0 nCPM)
- ASB2: (cell type enhanced, 11.3 nCPM)
- ASB5: (cell type enhanced, 1830.2 nCPM)
- ASCC1: (cell type enriched, 656.8 nCPM)
- ATOSA: (cell type enhanced, 723.6 nCPM)
- ATP1A2: (cell type enhanced, 1204.8 nCPM)
- ATP1A4: (cell type enhanced, 31.0 nCPM)
- ATP1B4: (cell type enriched, 241.5 nCPM)
- ATP2A1 (ATPase sarcoplasmic/endoplasmic reticulum Ca2+ transporting 1): (group enriched, 441.7 nCPM)
- ATP2A2: (cell type enriched, 3843.3 nCPM)
- ATP8A1: (cell type enhanced, 700.5 nCPM)
- ATXN1L: (cell type enhanced, 95.4 nCPM)
- ATXN7L2: (cell type enhanced, 21.5 nCPM)
- AUNIP (aurora kinase A and ninein interacting protein): (group enriched, 75.4 nCPM)
- B3GALNT1: (cell type enhanced, 138.1 nCPM)
- B3GALT2: (cell type enhanced, 43.4 nCPM)
- B3GALT9: (cell type enhanced, 60.7 nCPM)
- BCL2L2 (BCL2 like 2): (cell type enriched, 354.4 nCPM)
- BCL6-AS1: (group enriched, 337.8 nCPM)
- BCO2: (cell type enhanced, 147.3 nCPM)
- BDNF: (cell type enhanced, 78.4 nCPM)
- BEST3: (cell type enhanced, 509.6 nCPM)
- BIVM-ERCC5: (cell type enhanced, 6.4 nCPM)
- BMPR1A: (cell type enhanced, 857.0 nCPM)
- BTBD18: (cell type enhanced, 46.6 nCPM)
- C10orf71: (cell type enriched, 461.1 nCPM)
- C11orf21: (cell type enhanced, 221.8 nCPM)
- C14orf39: (cell type enhanced, 188.3 nCPM)
- C19orf18: (cell type enhanced, 47.1 nCPM)
- C1orf105: (group enriched, 87.0 nCPM)
- C1orf167: (cell type enhanced, 99.9 nCPM)
- C1orf21: (cell type enhanced, 1766.3 nCPM)
- C1QL3: (cell type enhanced, 16.0 nCPM)
- C1QTNF8: (cell type enhanced, 4.7 nCPM)
- C1QTNF9B (C1q and TNF related 9B): (cell type enhanced, 3.3 nCPM)
- C3orf18 (chromosome 3 open reading frame 18): (group enriched, 53.3 nCPM)
- C3orf49: (cell type enhanced, 43.2 nCPM)
- C4orf36: (cell type enhanced, 42.8 nCPM)
- C4orf51: (cell type enhanced, 71.4 nCPM)
- C4orf54: (cell type enhanced, 53.6 nCPM)
- C8orf44-SGK3: (cell type enhanced, 42.3 nCPM)
- CA3: (group enriched, 590.4 nCPM)
- CABP7: (cell type enhanced, 7.4 nCPM)
- CACNA1S: (cell type enriched, 437.2 nCPM)
- CACNA2D1: (cell type enhanced, 3245.4 nCPM)
- CACNA2D3: (cell type enhanced, 1035.9 nCPM)
- CACNB1 (calcium voltage-gated channel auxiliary subunit beta 1): (cell type enhanced, 95.8 nCPM)
- CACNB2: (cell type enhanced, 1929.9 nCPM)
- CACNG1: (group enriched, 127.4 nCPM)
- CACNG6: (group enriched, 101.5 nCPM)
- CAMK2A: (cell type enhanced, 148.3 nCPM)
- CAND2: (cell type enriched, 195.2 nCPM)
- CAP2 (cyclase associated actin cytoskeleton regulatory protein 2): (cell type enriched, 2274.8 nCPM)
- CASP12: (group enriched, 18.0 nCPM)
- CASP5 (caspase 5): (cell type enhanced, 34.3 nCPM)
- CASP8: (cell type enhanced, 381.6 nCPM)
- CASQ1: (group enriched, 182.0 nCPM)
- CASQ2: (cell type enhanced, 300.7 nCPM)
- CASTOR2: (cell type enhanced, 108.5 nCPM)
- CATSPERT: (cell type enhanced, 104.2 nCPM)
- CAV2: (cell type enhanced, 1401.7 nCPM)
- CAV3: (cell type enhanced, 77.4 nCPM)
- CAVIN4: (group enriched, 172.6 nCPM)
- CBR4: (cell type enriched, 5958.1 nCPM)
- CC2D2B (coiled-coil and C2 domain containing 2B): (cell type enhanced, 261.9 nCPM)
- CCDC141: (cell type enhanced, 586.3 nCPM)
- CCDC159: (group enriched, 199.1 nCPM)
- CCDC18 (coiled-coil domain containing 18): (cell type enhanced, 319.2 nCPM)
- CCDC192: (cell type enhanced, 93.7 nCPM)
- CCDC39: (group enriched, 282.7 nCPM)
- CCDC77: (cell type enhanced, 94.9 nCPM)
- CCDC9B: (cell type enhanced, 45.3 nCPM)
- CCNB1IP1: (cell type enhanced, 453.3 nCPM)
- CCNJ: (cell type enhanced, 79.1 nCPM)
- CCR10: (group enriched, 80.9 nCPM)
- CCR3: (group enriched, 197.4 nCPM)
- CCR9: (cell type enhanced, 17.7 nCPM)
- CD160 (CD160 molecule): (cell type enhanced, 27.5 nCPM)
- CD300LG: (cell type enhanced, 21.6 nCPM)
- CD36: (cell type enhanced, 2064.8 nCPM)
- CD99L2: (cell type enhanced, 144.9 nCPM)
- CDC26: (cell type enhanced, 59.4 nCPM)
- CDC40: (cell type enhanced, 315.9 nCPM)
- CDCA3: (cell type enhanced, 68.4 nCPM)
- CDH13: (cell type enhanced, 2264.9 nCPM)
- CDH15: (group enriched, 90.1 nCPM)
- CDH2: (cell type enhanced, 1145.4 nCPM)
- CDH23: (cell type enhanced, 255.9 nCPM)
- CDIN1: (group enriched, 1644.5 nCPM)
- CDSN: (cell type enhanced, 2.9 nCPM)
- CECR2: (cell type enhanced, 799.8 nCPM)
- CEMP1: (cell type enhanced, 9.1 nCPM)
- CEP128: (cell type enhanced, 419.8 nCPM)
- CEP72 (centrosomal protein 72): (cell type enhanced, 71.5 nCPM)
- CEP85: (cell type enhanced, 320.5 nCPM)
- CEP85L: (group enriched, 4033.8 nCPM)
- CFAP61: (group enriched, 286.5 nCPM)
- CHAD: (cell type enhanced, 16.3 nCPM)
- CHKB (choline kinase beta): (cell type enhanced, 41.4 nCPM)
- CHPF2: (cell type enhanced, 128.9 nCPM)
- CHRM2: (cell type enhanced, 545.5 nCPM)
- CHRM5: (cell type enhanced, 78.1 nCPM)
- CHRNA1: (group enriched, 62.1 nCPM)
- CHRND: (group enriched, 14.7 nCPM)
- CHRNG: (group enriched, 78.7 nCPM)
- CHURC1-FNTB (CHURC1-FNTB readthrough): (cell type enhanced, 58.7 nCPM)
- CIROZ: (group enriched, 30.7 nCPM)
- CKM: (group enriched, 773.6 nCPM)
- CKMT2: (cell type enhanced, 640.5 nCPM)
- CLASP1: (cell type enhanced, 1039.1 nCPM)
- CLCN1: (group enriched, 280.1 nCPM)
- CLCN6 (Cl-/H+ antiporter 6): (cell type enhanced, 133.8 nCPM)
- CLDN20: (cell type enhanced, 87.3 nCPM)
- CLEC20A: (cell type enhanced, 27.4 nCPM)
- CLIP1: (cell type enhanced, 1170.5 nCPM)
- CLN8: (cell type enhanced, 2.0 nCPM)
- CLTCL1 (clathrin heavy chain like 1): (cell type enhanced, 629.8 nCPM)
- CLUH: (cell type enhanced, 225.8 nCPM)
- CMSS1: (cell type enhanced, 2411.2 nCPM)
- CMYA5 (cardiomyopathy associated 5): (group enriched, 3869.4 nCPM)
- CNGB3: (group enriched, 297.5 nCPM)
- COL10A1: (cell type enhanced, 587.1 nCPM)
- COL13A1: (cell type enhanced, 29.6 nCPM)
- COL23A1: (cell type enhanced, 153.3 nCPM)
- COL6A6: (cell type enhanced, 138.0 nCPM)
- COLQ: (cell type enhanced, 211.7 nCPM)
- COQ10A (coenzyme Q10A): (cell type enhanced, 237.8 nCPM)
- COQ6: (group enriched, 62.8 nCPM)
- CORIN: (cell type enriched, 975.7 nCPM)
- CORO6: (group enriched, 117.6 nCPM)
- COX10: (cell type enhanced, 191.3 nCPM)
- CPED1: (group enriched, 2841.2 nCPM)
- CPHXL: (cell type enhanced, 10.3 nCPM)
- CPHXL2 (cytoplasmic polyadenylated homeobox like 2): (cell type enhanced, 30.9 nCPM)
- CPNE5: (cell type enhanced, 144.4 nCPM)
- CPVL: (cell type enhanced, 1565.1 nCPM)
- CRIP3: (cell type enhanced, 8.1 nCPM)
- CRLF1: (cell type enhanced, 310.3 nCPM)
- CRYBA1: (cell type enhanced, 13.0 nCPM)
- CSDC2: (cell type enhanced, 118.3 nCPM)
- CSRP3: (group enriched, 327.8 nCPM)
- CTNNA3: (group enriched, 5423.3 nCPM)
- CTNS (cystinosin, lysosomal cystine transporter): (cell type enhanced, 100.7 nCPM)
- CTRL: (cell type enhanced, 19.8 nCPM)
- CTXN2: (cell type enriched, 37.2 nCPM)
- CUTC: (cell type enhanced, 339.8 nCPM)
- CXCR5: (group enriched, 44.8 nCPM)
- CXCR6: (cell type enhanced, 50.7 nCPM)
- CYP2J2: (cell type enhanced, 306.1 nCPM)
- CYP2U1: (cell type enhanced, 113.1 nCPM)
- CYP3A7-CYP3A51P: (group enriched, 11.1 nCPM)
- CYP51A1: (group enriched, 322.6 nCPM)
- DAB2IP (DAB2 interacting protein): (cell type enhanced, 333.5 nCPM)
- DAG1: (cell type enhanced, 285.5 nCPM)
- DAND5: (cell type enhanced, 37.3 nCPM)
- DAPK2: (cell type enhanced, 1089.6 nCPM)
- DBNDD1: (cell type enhanced, 45.9 nCPM)
- DCLRE1B: (cell type enhanced, 44.5 nCPM)
- DDIAS: (cell type enhanced, 55.5 nCPM)
- DDIT4L: (cell type enhanced, 53.6 nCPM)
- DDO: (cell type enriched, 52.2 nCPM)
- DDX60L: (group enriched, 3361.1 nCPM)
- DEAF1: (cell type enhanced, 220.8 nCPM)
- DEFB109B: (cell type enhanced, 3.0 nCPM)
- DEFB125: (group enriched, 6.8 nCPM)
- DENND2C (DENN domain containing 2C): (cell type enhanced, 1580.9 nCPM)
- DEPDC4 (DEP domain containing 4): (cell type enhanced, 38.4 nCPM)
- DEPTOR: (cell type enhanced, 834.3 nCPM)
- DET1: (cell type enhanced, 14.0 nCPM)
- DEUP1: (cell type enhanced, 80.4 nCPM)
- DGAT2L6: (cell type enhanced, 8.2 nCPM)
- DGKG: (cell type enhanced, 422.1 nCPM)
- DGLUCY (D-glutamate cyclase): (cell type enhanced, 461.6 nCPM)
- DHFR2: (cell type enhanced, 42.7 nCPM)
- DHRS7C: (group enriched, 22.4 nCPM)
- DISC1: (cell type enhanced, 3199.9 nCPM)
- DLAT: (cell type enhanced, 206.4 nCPM)
- DMD: (cell type enhanced, 14979.2 nCPM)
- DNAAF19: (cell type enhanced, 7.4 nCPM)
- DNAAF3: (group enriched, 99.5 nCPM)
- DNAH11: (cell type enhanced, 555.8 nCPM)
- DNAJB5: (cell type enhanced, 28.4 nCPM)
- DNAJC14: (group enriched, 22.0 nCPM)
- DNASE1L1: (cell type enriched, 295.6 nCPM)
- DNHD1 (dynein heavy chain domain 1): (cell type enhanced, 300.4 nCPM)
- DNMT3A: (cell type enhanced, 261.5 nCPM)
- DOK5: (cell type enhanced, 175.3 nCPM)
- DOK7: (cell type enhanced, 32.8 nCPM)
- DONSON: (group enriched, 513.7 nCPM)
- DPF3: (group enriched, 957.9 nCPM)
- DPH5: (cell type enhanced, 132.7 nCPM)
- DPY19L2: (cell type enhanced, 519.9 nCPM)
- DRC8: (cell type enhanced, 558.6 nCPM)
- DSC1: (group enriched, 44.7 nCPM)
- DTNA: (cell type enhanced, 1700.4 nCPM)
- DTWD2: (cell type enhanced, 214.0 nCPM)
- DUSP13B (dual specificity phosphatase 13B): (group enriched, 140.7 nCPM)
- DUSP26: (cell type enhanced, 53.6 nCPM)
- DUSP28: (cell type enhanced, 55.0 nCPM)
- DUSP29: (cell type enriched, 1.1 nCPM)
- DUXB: (cell type enhanced, 8.7 nCPM)
- E2F8: (cell type enhanced, 52.6 nCPM)
- ECT2L: (group enriched, 971.2 nCPM)
- EDC4: (cell type enhanced, 11.1 nCPM)
- EEF1AKMT1: (cell type enhanced, 95.9 nCPM)
- EFCAB5: (group enriched, 146.4 nCPM)
- EFNA4-EFNA3: (cell type enhanced, 1.2 nCPM)
- EHBP1L1: (cell type enhanced, 211.0 nCPM)
- EIF2B3: (cell type enhanced, 444.9 nCPM)
- EMC10: (cell type enriched, 3291.4 nCPM)
- EME2: (group enriched, 810.7 nCPM)
- EMILIN3 (elastin microfibril interfacer 3): (cell type enhanced, 31.5 nCPM)
- EN1: (cell type enhanced, 9.6 nCPM)
- ENGASE: (cell type enhanced, 68.4 nCPM)
- ENO3: (cell type enhanced, 212.4 nCPM)
- ENSG00000131152: (cell type enhanced, 39.0 nCPM)
- ENSG00000144785: (cell type enhanced, 35.2 nCPM)
- ENSG00000173867: (cell type enhanced, 93.6 nCPM)
- ENSG00000206549: (cell type enriched, 25.6 nCPM)
- ENSG00000249967: (cell type enhanced, 96.2 nCPM)
- ENSG00000251184: (cell type enhanced, 13.5 nCPM)
- ENSG00000251569: (cell type enhanced, 5.4 nCPM)
- ENSG00000255730: (cell type enhanced, 25.3 nCPM)
- ENSG00000256514: (cell type enhanced, 8.3 nCPM)
- ENSG00000256591: (cell type enhanced, 142.3 nCPM)
- ENSG00000257390: (cell type enhanced, 17.2 nCPM)
- ENSG00000257411: (cell type enhanced, 31.7 nCPM)
- ENSG00000258311: (cell type enhanced, 3.2 nCPM)
- ENSG00000258529: (cell type enhanced, 3.8 nCPM)
- ENSG00000258728: (cell type enhanced, 2.4 nCPM)
- ENSG00000260007: (cell type enhanced, 83.2 nCPM)
- ENSG00000260537: (cell type enhanced, 20.6 nCPM)
- ENSG00000261717: (cell type enhanced, 32.8 nCPM)
- ENSG00000265118: (cell type enhanced, 8.4 nCPM)
- ENSG00000267001: (cell type enhanced, 6.2 nCPM)
- ENSG00000267157: (cell type enriched, 1.0 nCPM)
- ENSG00000267168: (group enriched, 308.4 nCPM)
- ENSG00000267318: (group enriched, 280.6 nCPM)
- ENSG00000267360: (cell type enhanced, 37.5 nCPM)
- ENSG00000268163: (cell type enhanced, 139.3 nCPM)
- ENSG00000268643: (cell type enhanced, 8.7 nCPM)
- ENSG00000268790: (cell type enhanced, 2.5 nCPM)
- ENSG00000269026: (cell type enhanced, 61.5 nCPM)
- ENSG00000269590: (cell type enhanced, 18.2 nCPM)
- ENSG00000270249: (cell type enhanced, 7.1 nCPM)
- ENSG00000270299: (cell type enhanced, 1.4 nCPM)
- ENSG00000271810: (cell type enhanced, 4.6 nCPM)
- ENSG00000272104: (group enriched, 36.4 nCPM)
- ENSG00000276302: (cell type enhanced, 4.5 nCPM)
- ENSG00000280778: (cell type enhanced, 2.8 nCPM)
- ENSG00000282218: (cell type enhanced, 87.7 nCPM)
- ENSG00000282278: (cell type enhanced, 488.6 nCPM)
- ENSG00000283208: (cell type enhanced, 59.2 nCPM)
- ENSG00000283761: (cell type enhanced, 17.9 nCPM)
- ENSG00000283809: (cell type enhanced, 3.4 nCPM)
- ENSG00000284512: (cell type enhanced, 20.1 nCPM)
- ENSG00000285304: (cell type enhanced, 4.3 nCPM)
- ENSG00000285655: (group enriched, 17.1 nCPM)
- ENSG00000285827: (group enriched, 17.6 nCPM)
- ENSG00000285868: (cell type enhanced, 103.1 nCPM)
- ENSG00000286143: (cell type enhanced, 8.6 nCPM)
- ENSG00000286221: (cell type enhanced, 17.6 nCPM)
- ENSG00000286235: (cell type enhanced, 4.3 nCPM)
- ENSG00000286268: (cell type enhanced, 8.9 nCPM)
- ENSG00000287856: (group enriched, 76.4 nCPM)
- ENSG00000288671: (group enriched, 21.3 nCPM)
- ENSG00000289258: (cell type enriched, 13.3 nCPM)
- ENSG00000289690: (cell type enhanced, 23.2 nCPM)
- ENSG00000291239: (group enriched, 9.0 nCPM)
- ENTHD1 (ENTH domain containing 1): (cell type enhanced, 227.0 nCPM)
- ENTPD3 (ectonucleoside triphosphate diphosphohydrolase 3): (cell type enhanced, 88.7 nCPM)
- ENTREP1: (cell type enhanced, 354.0 nCPM)
- EOGT: (cell type enhanced, 141.1 nCPM)
- EOLA1: (cell type enhanced, 103.2 nCPM)
- EPM2A: (cell type enhanced, 294.0 nCPM)
- ERAP1 (endoplasmic reticulum aminopeptidase 1): (group enriched, 643.9 nCPM)
- ERCC6L: (cell type enhanced, 32.1 nCPM)
- ERICH6B: (cell type enhanced, 37.0 nCPM)
- ESR2: (cell type enhanced, 389.3 nCPM)
- ESRRB: (group enriched, 261.2 nCPM)
- ESYT3 (extended synaptotagmin 3): (cell type enhanced, 56.1 nCPM)
- EVI2A: (cell type enhanced, 45.3 nCPM)
- EXOC6: (cell type enhanced, 1054.9 nCPM)
- EXOG: (cell type enhanced, 161.8 nCPM)
- EXTL1: (group enriched, 80.9 nCPM)
- EYA4: (cell type enhanced, 1095.3 nCPM)
- F5: (cell type enhanced, 163.8 nCPM)
- FAM151A: (group enriched, 233.8 nCPM)
- FAM184B: (cell type enhanced, 109.5 nCPM)
- FAM186B: (group enriched, 100.3 nCPM)
- FAM217A: (group enriched, 217.6 nCPM)
- FAM227B: (cell type enhanced, 614.6 nCPM)
- FAM47E-STBD1: (cell type enhanced, 72.6 nCPM)
- FANCC: (cell type enhanced, 495.0 nCPM)
- FAR2: (cell type enhanced, 713.9 nCPM)
- FBP2: (cell type enhanced, 87.7 nCPM)
- FBXO32: (cell type enhanced, 1465.6 nCPM)
- FBXO40: (cell type enriched, 492.0 nCPM)
- FBXW8: (cell type enhanced, 347.1 nCPM)
- FDXACB1: (group enriched, 13.1 nCPM)
- FGF12: (cell type enriched, 9617.8 nCPM)
- FGF13: (cell type enhanced, 946.4 nCPM)
- FGF6: (cell type enriched, 34.3 nCPM)
- FHL1: (cell type enhanced, 1299.3 nCPM)
- FHL2: (cell type enhanced, 3363.2 nCPM)
- FHL3 (four and a half LIM domains 3): (cell type enhanced, 379.1 nCPM)
- FHOD1: (cell type enhanced, 69.9 nCPM)
- FHOD3: (cell type enhanced, 1181.2 nCPM)
- FILIP1: (cell type enhanced, 1223.6 nCPM)
- FILIP1L: (cell type enhanced, 5255.7 nCPM)
- FLACC1 (flagellum associated containing coiled-coil domains 1): (cell type enhanced, 66.7 nCPM)
- FLCN: (cell type enhanced, 5.1 nCPM)
- FLG2: (cell type enhanced, 5.3 nCPM)
- FLNC: (group enriched, 137.4 nCPM)
- FLRT1: (cell type enhanced, 70.2 nCPM)
- FLRT2: (cell type enhanced, 852.8 nCPM)
- FMO5: (cell type enhanced, 237.9 nCPM)
- FOXH1: (cell type enhanced, 17.1 nCPM)
- FOXP2: (cell type enhanced, 1201.1 nCPM)
- FPGT-TNNI3K: (cell type enhanced, 2.0 nCPM)
- FREM2: (cell type enhanced, 166.3 nCPM)
- FREM3: (cell type enhanced, 85.4 nCPM)
- FRS3: (cell type enhanced, 30.9 nCPM)
- FRY: (cell type enhanced, 901.4 nCPM)
- FSD2: (cell type enriched, 801.1 nCPM)
- FSIP2: (cell type enhanced, 187.4 nCPM)
- FSTL1: (cell type enhanced, 720.3 nCPM)
- FTCDNL1: (cell type enhanced, 144.8 nCPM)
- FYCO1: (cell type enhanced, 226.1 nCPM)
- G3BP2: (cell type enhanced, 795.9 nCPM)
- GAB3: (cell type enhanced, 203.5 nCPM)
- GABPA: (cell type enhanced, 164.8 nCPM)
- GABPB2: (cell type enhanced, 232.0 nCPM)
- GABRA4: (group enriched, 51.5 nCPM)
- GADL1: (cell type enriched, 151.9 nCPM)
- GALNT16: (cell type enhanced, 82.9 nCPM)
- GALNT17: (cell type enhanced, 729.8 nCPM)
- GART: (cell type enhanced, 188.8 nCPM)
- GAS2: (cell type enhanced, 744.7 nCPM)
- GATA4: (cell type enhanced, 18.3 nCPM)
- GBE1: (cell type enhanced, 1502.9 nCPM)
- GBP7: (cell type enhanced, 5.1 nCPM)
- GBX1: (group enriched, 289.8 nCPM)
- GCC1: (group enriched, 105.5 nCPM)
- GCFC2: (cell type enhanced, 474.2 nCPM)
- GCNT7: (cell type enhanced, 54.5 nCPM)
- GCOM1: (cell type enhanced, 38.5 nCPM)
- GDAP1L1: (cell type enhanced, 128.5 nCPM)
- GDF9: (group enriched, 81.6 nCPM)
- GDPGP1: (cell type enhanced, 4.6 nCPM)
- GEMIN7: (cell type enhanced, 1.4 nCPM)
- GGA3: (cell type enhanced, 153.4 nCPM)
- GGCX: (cell type enhanced, 193.6 nCPM)
- GGPS1: (cell type enhanced, 197.6 nCPM)
- GHR: (group enriched, 1159.6 nCPM)
- GINS3: (group enriched, 65.7 nCPM)
- GJA3: (cell type enhanced, 11.1 nCPM)
- GJB7: (cell type enhanced, 32.9 nCPM)
- GLIPR1L1: (cell type enhanced, 315.6 nCPM)
- GLRA1: (cell type enhanced, 39.9 nCPM)
- GMNC: (cell type enhanced, 78.0 nCPM)
- GNAT2: (cell type enhanced, 116.3 nCPM)
- GNPDA2 (glucosamine-6-phosphate deaminase 2): (cell type enhanced, 130.6 nCPM)
- GNPTAB: (cell type enhanced, 771.1 nCPM)
- GPA33: (group enriched, 797.4 nCPM)
- GPATCH8: (cell type enhanced, 1703.1 nCPM)
- GPD1L: (cell type enhanced, 234.4 nCPM)
- GPLD1: (cell type enhanced, 82.9 nCPM)
- GPR17: (group enriched, 76.6 nCPM)
- GPR61 (G protein-coupled receptor 61): (cell type enhanced, 9.6 nCPM)
- GREB1L: (cell type enhanced, 845.7 nCPM)
- GRIP2: (group enriched, 231.0 nCPM)
- GRXCR2: (cell type enriched, 150.6 nCPM)
- GTF2IRD1: (cell type enhanced, 690.1 nCPM)
- GTPBP8: (cell type enhanced, 140.8 nCPM)
- GUCY2C: (cell type enhanced, 472.7 nCPM)
- GYPE: (cell type enhanced, 42.9 nCPM)
- GYS1: (cell type enhanced, 323.3 nCPM)
- HABP2: (group enriched, 81.1 nCPM)
- HACD1: (cell type enhanced, 207.3 nCPM)
- HARBI1 (harbinger transposase derived 1): (group enriched, 92.7 nCPM)
- HCRTR1: (cell type enhanced, 22.2 nCPM)
- HDAC4: (cell type enhanced, 1091.2 nCPM)
- HDDC2: (cell type enhanced, 334.3 nCPM)
- HEATR4: (cell type enhanced, 141.9 nCPM)
- HECTD2: (cell type enhanced, 293.6 nCPM)
- HERC3 (HECT and RLD domain containing E3 ubiquitin protein ligase 3): (cell type enriched, 322.5 nCPM)
- HEXIM2: (cell type enhanced, 164.0 nCPM)
- HEY2: (cell type enhanced, 156.2 nCPM)
- HHATL: (cell type enhanced, 32.1 nCPM)
- HIF1AN: (cell type enhanced, 118.8 nCPM)
- HRC: (cell type enhanced, 74.9 nCPM)
- HRNR (hornerin): (cell type enhanced, 15.5 nCPM)
- HS3ST5: (cell type enhanced, 351.0 nCPM)
- HSDL2: (cell type enhanced, 435.0 nCPM)
- HSPB7: (group enriched, 493.7 nCPM)
- HTR2B: (cell type enhanced, 72.0 nCPM)
- HTR4 (5-hydroxytryptamine receptor 4): (cell type enhanced, 359.4 nCPM)
- HYAL4: (cell type enhanced, 97.5 nCPM)
- HYCC2: (cell type enhanced, 494.9 nCPM)
- ICE2: (cell type enhanced, 266.3 nCPM)
- IDI2: (cell type enriched, 148.6 nCPM)
- IFNK: (group enriched, 3.2 nCPM)
- IFT122: (cell type enhanced, 275.9 nCPM)
- IGFN1 (immunoglobulin like and fibronectin type III domain containing 1): (cell type enhanced, 81.7 nCPM)
- IHO1: (cell type enhanced, 81.6 nCPM)
- IL12RB2: (cell type enhanced, 141.7 nCPM)
- IL17D: (group enriched, 84.8 nCPM)
- IL18BP: (cell type enhanced, 63.2 nCPM)
- IL1RAPL1: (cell type enhanced, 1773.1 nCPM)
- IL26: (cell type enhanced, 8.4 nCPM)
- IL31RA (interleukin 31 receptor A): (cell type enhanced, 15.5 nCPM)
- IL5: (cell type enhanced, 38.5 nCPM)
- ILDR2: (cell type enhanced, 128.8 nCPM)
- INHA: (cell type enhanced, 105.5 nCPM)
- INKA2: (cell type enhanced, 228.3 nCPM)
- INSL6: (cell type enhanced, 186.3 nCPM)
- IP6K3: (group enriched, 112.6 nCPM)
- IRX4: (cell type enhanced, 45.1 nCPM)
- IRX6: (cell type enhanced, 34.6 nCPM)
- ITGA7: (cell type enriched, 2187.9 nCPM)
- ITGAD: (group enriched, 77.4 nCPM)
- ITGB1BP2 (integrin subunit beta 1 binding protein 2): (cell type enhanced, 4.9 nCPM)
- ITGB3BP (integrin subunit beta 3 binding protein): (cell type enhanced, 1191.7 nCPM)
- ITIH4: (cell type enhanced, 21.4 nCPM)
- ITIH6: (cell type enriched, 387.9 nCPM)
- JPH1: (cell type enhanced, 681.0 nCPM)
- JPH2: (cell type enhanced, 387.4 nCPM)
- JSRP1: (cell type enhanced, 210.2 nCPM)
- KANSL3: (cell type enhanced, 182.1 nCPM)
- KBTBD12: (cell type enhanced, 396.4 nCPM)
- KBTBD13: (cell type enhanced, 13.9 nCPM)
- KBTBD8 (kelch repeat and BTB domain containing 8): (cell type enhanced, 26.7 nCPM)
- KCNA4 (potassium voltage-gated channel subfamily A member 4): (cell type enhanced, 9.6 nCPM)
- KCNA7: (cell type enhanced, 22.0 nCPM)
- KCND3: (cell type enhanced, 272.5 nCPM)
- KCNIP1: (cell type enhanced, 430.7 nCPM)
- KCNIP2: (group enriched, 61.3 nCPM)
- KCNJ13 (potassium inwardly rectifying channel subfamily J member 13): (cell type enhanced, 62.9 nCPM)
- KCNJ2: (cell type enhanced, 106.8 nCPM)
- KCNJ4 (potassium inwardly rectifying channel subfamily J member 4): (group enriched, 8.5 nCPM)
- KCNJ5: (cell type enhanced, 48.7 nCPM)
- KCNJ8: (cell type enhanced, 62.3 nCPM)
- KCNN2: (cell type enhanced, 223.1 nCPM)
- KCNQ4: (cell type enhanced, 30.9 nCPM)
- KCNQ5: (cell type enhanced, 2577.1 nCPM)
- KCNS3: (cell type enhanced, 160.7 nCPM)
- KCNT1: (cell type enhanced, 22.6 nCPM)
- KCP: (cell type enhanced, 140.4 nCPM)
- KCTD2: (cell type enhanced, 194.2 nCPM)
- KHNYN: (cell type enhanced, 122.8 nCPM)
- KIAA1217: (cell type enhanced, 3977.9 nCPM)
- KIF1B (kinesin family member 1B): (cell type enhanced, 1337.6 nCPM)
- KIF5A: (cell type enhanced, 100.4 nCPM)
- KLC4: (cell type enhanced, 159.7 nCPM)
- KLHDC1: (cell type enhanced, 205.6 nCPM)
- KLHL24: (cell type enhanced, 622.1 nCPM)
- KLHL28: (cell type enhanced, 618.8 nCPM)
- KLHL3: (cell type enhanced, 180.9 nCPM)
- KLHL30: (group enriched, 29.5 nCPM)
- KLHL31: (cell type enriched, 1297.9 nCPM)
- KLHL33: (cell type enriched, 72.3 nCPM)
- KLHL34: (cell type enhanced, 8.8 nCPM)
- KLHL38 (kelch like family member 38): (group enriched, 44.1 nCPM)
- KRABD3: (cell type enhanced, 48.2 nCPM)
- KY: (cell type enhanced, 116.6 nCPM)
- LACC1: (group enriched, 64.0 nCPM)
- LAMA2 (laminin subunit alpha 2): (cell type enhanced, 4106.9 nCPM)
- LARGE1: (cell type enhanced, 1421.2 nCPM)
- LBHD1: (cell type enhanced, 159.0 nCPM)
- LCLAT1: (cell type enhanced, 322.1 nCPM)
- LDAF1: (cell type enhanced, 71.8 nCPM)
- LDB3: (group enriched, 924.1 nCPM)
- LDLRAD2 (low density lipoprotein receptor class A domain containing 2): (cell type enhanced, 108.3 nCPM)
- LGI4: (cell type enhanced, 128.0 nCPM)
- LGR5: (cell type enhanced, 500.8 nCPM)
- LIMS2: (cell type enhanced, 105.6 nCPM)
- LIN9: (cell type enhanced, 91.6 nCPM)
- LINGO4: (cell type enhanced, 3.6 nCPM)
- LIPT2: (cell type enhanced, 50.7 nCPM)
- LMAN1L: (cell type enhanced, 3.4 nCPM)
- LMAN2L: (cell type enhanced, 78.6 nCPM)
- LMCD1: (cell type enhanced, 488.6 nCPM)
- LMOD2: (group enriched, 448.3 nCPM)
- LMOD3: (group enriched, 241.8 nCPM)
- LRIG2: (cell type enhanced, 164.2 nCPM)
- LRRC10: (group enriched, 4.1 nCPM)
- LRRC14B: (group enriched, 14.7 nCPM)
- LRRC2: (cell type enhanced, 769.5 nCPM)
- LRRC20: (cell type enhanced, 111.8 nCPM)
- LRRC30: (cell type enriched, 1.7 nCPM)
- LRRC37A: (cell type enhanced, 28.4 nCPM)
- LRRC38: (group enriched, 117.0 nCPM)
- LRRC39: (group enriched, 784.4 nCPM)
- LRRC53: (cell type enriched, 771.9 nCPM)
- LRRC66: (cell type enhanced, 61.5 nCPM)
- LRRN4: (cell type enhanced, 29.9 nCPM)
- LRRTM2: (group enriched, 72.4 nCPM)
- LRRTM3: (cell type enriched, 7362.5 nCPM)
- LRTOMT: (cell type enhanced, 51.6 nCPM)
- LYG1: (cell type enhanced, 27.0 nCPM)
- LYG2: (cell type enhanced, 37.6 nCPM)
- LYSMD1: (cell type enhanced, 33.8 nCPM)
- LYSMD4: (cell type enhanced, 72.4 nCPM)
- MACROD1: (cell type enhanced, 327.8 nCPM)
- MAMSTR: (cell type enhanced, 271.4 nCPM)
- MAOB: (cell type enhanced, 481.1 nCPM)
- MAP10: (cell type enhanced, 15.7 nCPM)
- MAP2K6: (cell type enhanced, 557.8 nCPM)
- MAP3K20: (cell type enhanced, 1066.6 nCPM)
- MAP4 (microtubule associated protein 4): (cell type enhanced, 2090.4 nCPM)
- MAP4K3: (cell type enhanced, 1183.4 nCPM)
- MARCHF11: (group enriched, 611.8 nCPM)
- MARCOL: (cell type enhanced, 36.3 nCPM)
- MARS1: (cell type enhanced, 249.5 nCPM)
- MASP1: (cell type enhanced, 60.7 nCPM)
- MASP2: (cell type enhanced, 256.9 nCPM)
- MAST2: (cell type enhanced, 930.1 nCPM)
- MAST4: (cell type enhanced, 1832.6 nCPM)
- MATR3: (cell type enhanced, 22.7 nCPM)
- MAU2: (cell type enhanced, 189.5 nCPM)
- MB: (group enriched, 613.9 nCPM)
- MBD3L3: (cell type enhanced, 5.5 nCPM)
- MBLAC1: (cell type enhanced, 24.3 nCPM)
- MBNL1 (muscleblind like splicing regulator 1): (cell type enhanced, 4764.8 nCPM)
- MCMDC2: (cell type enhanced, 42.8 nCPM)
- MCU: (cell type enhanced, 1130.9 nCPM)
- MEF2C: (cell type enhanced, 3220.5 nCPM)
- MEI4: (cell type enhanced, 51.0 nCPM)
- MEP1B: (group enriched, 99.6 nCPM)
- METAP1D: (cell type enhanced, 108.4 nCPM)
- METTL21C: (cell type enhanced, 6.8 nCPM)
- MFSD11: (cell type enhanced, 273.5 nCPM)
- MFSD2B: (cell type enhanced, 42.9 nCPM)
- MFSD8: (cell type enriched, 503.3 nCPM)
- MGLL: (cell type enhanced, 1130.3 nCPM)
- MIB1: (cell type enriched, 2576.9 nCPM)
- MICU1: (cell type enhanced, 860.0 nCPM)
- MIP: (cell type enhanced, 1.4 nCPM)
- MITF: (cell type enhanced, 930.7 nCPM)
- MKRN2OS: (cell type enhanced, 266.7 nCPM)
